# autosomal recessive disease

Organism: Homo sapiens
Source: Rat Genome Database disease ontology annotations
Further genes annotated only to more specific terms: 3091
Evidence codes: IAGP association of genotype and phenotype; ISS sequence or structural similarity

An autosomal genetic disease that is characterized by the presence of two mutated copies of the gene, both of which must be present in order for the disease or trait to develop.

Genes annotated directly (3):
- OTOG (otogelin): IAGP from ClinVar PMID:25741868; IAGP from ClinVar PMID:28492532
- PPP1R13L (protein phosphatase 1 regulatory subunit 13 like): ISS from MouseDO
- TMEM70 (transmembrane protein 70): IAGP from ClinVar; IAGP from ClinVar PMID:25741868

Identifier: DOID:0050737
Parent terms: is a autosomal genetic disease
Child terms with annotated genes: bradyopsia (2); xeroderma pigmentosum (13); mulibrey nanism (3); Usher syndrome (41); mucosulfatidosis (2); Gitelman syndrome (10); Antley-Bixler syndrome with disordered steroidogenesis (2); Donohue syndrome (1); Alstrom syndrome (3); nonphotosensitive trichothiodystrophy 4 (1); adult spinal muscular atrophy (1); intermediate spinal muscular atrophy (1); Charcot-Marie-Tooth disease type 3 (5); congenital adrenal insufficiency (1); proteasome-associated autoinflammatory syndrome 1 (3); Ullrich congenital muscular dystrophy (4); Walker-Warburg syndrome (22); autosomal recessive nonsyndromic deafness (110); Seckel syndrome (13); Senior-Loken syndrome (11); cranioectodermal dysplasia (7); glycogen storage disease XV (1); congenital generalized lipodystrophy (9); muscular dystrophy-dystroglycanopathy type B1 (6); ABCD syndrome (1); triple-A syndrome (1); acheiropody (1); acrocapitofemoral dysplasia (1); oculocutaneous albinism (63); alopecia universalis (3); anauxetic dysplasia 1 (2); atransferrinemia (2); pseudo-TORCH syndrome 1 (1); Bjornstad syndrome (1); Athabaskan brainstem dysgenesis syndrome (1); Bowen-Conradi syndrome (1); 3-methylcrotonyl-CoA carboxylase deficiency (2); aceruloplasminemia (2); AGAT deficiency (1); cerebral folate receptor alpha deficiency (1); ARC syndrome (3); choreaacanthocytosis (2); rapadilino syndrome (1); hydrolethalus syndrome (2); fibular hypoplasia and complex brachydactyly (4); peroxisomal acyl-CoA oxidase deficiency (1); Ehlers-Danlos syndrome spondylodysplastic type 2 (2); Kahrizi syndrome (1); spondyloepimetaphyseal dysplasia, Pakistani type (1); temtamy preaxial brachydactyly syndrome (1); urofacial syndrome (2); Perrault syndrome (11); infantile cerebellar-retinal degeneration (2); Troyer syndrome (1); spastic ataxia 2 (1); spastic ataxia 3 (2); spastic ataxia 4 (1); spastic ataxia 5 (1); autosomal recessive hypophosphatemic rickets (2); autosomal recessive cerebellar ataxia (78)
